Organism: Homo sapiens
Source: Harmonizome dataset Reactome Pathways 2014
Set type: pathway

Genes (9):
- CHRNA4 (cholinergic receptor nicotinic alpha 4 subunit)
- CHRNA6 (cholinergic receptor nicotinic alpha 6 subunit)
- CHRNB3 (cholinergic receptor nicotinic beta 3 subunit)
- CHRNA2 (cholinergic receptor nicotinic alpha 2 subunit)
- CHRNB2 (cholinergic receptor nicotinic beta 2 subunit)
- CHRNA3 (cholinergic receptor nicotinic alpha 3 subunit)
- CHRNA5 (cholinergic receptor nicotinic alpha 5 subunit)
- CHRNB4 (cholinergic receptor nicotinic beta 4 subunit)
- CHRNA1 (cholinergic receptor nicotinic alpha 1 subunit)

Set: Highly calcium permeable nicotinic acetylcholine receptors
Link: http://www.reactome.org/PathwayBrowser/#/R-HSA-629597
